# abnormal chromatin silencing at rDNA

Organism: Schizosaccharomyces pombe
Source: PomBase single-locus phenotype annotations

A transcription regulation phenotype observed in the vegetative growth phase of the life cycle in which chromatin silencing at ribosomal DNA repeats is abnormal. Chromatin silencing is the observed effect of processes that repress transcription in a region of the genome that is normally assembled into heterochromatin.

Genes whose perturbation gives this phenotype (2):
- dnt1 (nucleolar protein Dnt1): dnt1delta (deletion, reporter gene assay) PMID:17538026
- cut4 (anaphase-promoting complex platform subcomplex scaffold subunit Apc1): cut4-553 (unknown, Not assayed or wild type, reporter gene assay) PMID:19117951

Further genes annotated to more specific terms (13):
- cbp1 (ARS-binding protein Cbp1)
- ccr4 (CCR4-Not complex subunit Ccr4)
- clr1 (SHREC complex intermodule linker subunit Clr1)
- clr2 (SHREC complex subunit Clr2)
- clr3 (class 2 histone deacetylase Clr3)
- clr4 (histone lysine H3-K9 methyltransferase (Suv39) Clr4)
- erh1 (protein erh1)
- hsp90 (Hsp90 chaperone)
- hst2 (histone deacetylase, Sirtuin family, NAD-dependent Hst2)
- mit1 (SHREC complex ATP-dependent chromatin remodeller Mit1)
- nsk1 (Clp1-interacting, microtubule plus-end binding Nsk1)
- sir2 (histone deacetylase, Sirtuin family, NAD-dependent Sir2)
- spt6 (transcription elongation factor Spt6)

Identifier: FYPO:0000206
Synonyms: abnormal chromatin silencing at rDNA during vegetative growth; abnormal chromatin silencing at ribosomal DNA
Parent terms: is a abnormal chromatin silencing
Child terms with annotated genes: decreased chromatin silencing at rDNA (12); increased chromatin silencing at rDNA (2)
